# tubulin complex assembly

Organism: Dictyostelium discoideum
Source: Gene Ontology annotations
Aspect: biological process
Evidence codes: IBA biological aspect of ancestor; IEA electronic annotation

The aggregation and bonding together of alpha- and beta-tubulin to form a tubulin heterodimer.

Genes annotated directly (4):
- tbcD (tubulin folding cofactor D): involved in, IEA
- tbcA (tubulin folding cofactor A): involved in, IEA; IBA
- tbcB (tubulin folding cofactor B): involved in, IEA
- pfdn3 (prefoldin alpha-like domain containing protein): involved in, IBA

Further genes annotated to more specific terms (3):
DDB_G0293308 tbcC tbcE

Identifier: GO:0007021
Synonyms: tubulin assembly
Parent terms: is a protein-containing complex assembly
Child terms with annotated genes: post-chaperonin tubulin folding pathway (6)
